PMC8314029-12931 2021 1797 MOESM5 ESM.xlsx-DE Genes In ACDMPV-Gene Name FOXF1
Homo sapiens, Enrichr library Rummagene transcription factors

Study: PMC8314029
Set type: gene sets mined from supplementary tables of open-access papers
Resource: https://rummagene.com/

Genes (97):
- DYNLT3 (dynein light chain Tctex-type 3)
- HBB (hemoglobin subunit beta)
- MTCL1 (microtubule crosslinking factor 1)
- ICAM5 (intercellular adhesion molecule 5)
- ANO9 (anoctamin 9)
- F8 (coagulation factor VIII)
- CCDC88B (coiled-coil and HOOK domain protein 88B)
- EPHB6 (EPH receptor B6)
- PABIR1 (PP2A Aalpha (PPP2R1A) and B55A (PPP2R2A) interacting phosphatase regulator 1)
- RAB17 (RAB17, member RAS oncogene family)
- TMED5 (transmembrane p24 trafficking protein 5)
- FKBP1C (FKBP prolyl isomerase family member 1C)
- PIK3R6 (phosphoinositide-3-kinase regulatory subunit 6)
- CHTF18 (chromosome transmission fidelity factor 18)
- SLC16A8 (solute carrier family 16 member 8)
- PGGHG (protein-glucosylgalactosylhydroxylysine glucosidase)
- TMED2 (transmembrane p24 trafficking protein 2)
- COL16A1 (collagen type XVI alpha 1 chain)
- SLC4A3 (solute carrier family 4 member 3)
- RHPN1 (rhophilin Rho GTPase binding protein 1)
- AHSP (alpha hemoglobin stabilizing protein)
- PPP1R35 (protein phosphatase 1 regulatory subunit 35)
- CRACR2B (calcium release activated channel regulator 2B)
- BPGM (bisphosphoglycerate mutase)
- XK (X-linked Kx blood group antigen, Kell and VPS13A binding protein)
- HOOK2 (hook microtubule tethering protein 2)
- EPS8L1 (EPS8 signaling adaptor L1)
- RBM27 (RNA binding motif protein 27)
- CBLL1 (Cbl proto-oncogene like 1)
- PPP1R13L (protein phosphatase 1 regulatory subunit 13 like)
- EPS8L2 (EPS8 signaling adaptor L2)
- CEP131 (centrosomal protein 131)
- KIF7 (kinesin family member 7)
- BAIAP2L2 (BAR/IMD domain containing adaptor protein 2 like 2)
- MVD (mevalonate diphosphate decarboxylase)
- TENT5C (terminal nucleotidyltransferase 5C)
- PPP2R3B (protein phosphatase 2 regulatory subunit B''beta)
- TM9SF3 (transmembrane 9 superfamily member 3)
- RAPGEF3 (Rap guanine nucleotide exchange factor 3)
- SLC9A3 (solute carrier family 9 member A3)
- GPRIN2 (G protein regulated inducer of neurite outgrowth 2)
- CCDC154 (coiled-coil domain containing 154)
- SNRK (SNF related kinase)
- NINL (ninein like)
- SLC26A2 (solute carrier family 26 member 2)
- MUC4 (mucin 4, cell surface associated)
- MIB2 (MIB E3 ubiquitin protein ligase 2)
- RPS27 (ribosomal protein S27)
- SEMA3B (semaphorin 3B)
- VMA21 (vacuolar ATPase assembly factor VMA21)
- ANO8 (anoctamin 8)
- CFAP410 (cilia and flagella associated protein 410)
- ARHGEF16 (Rho guanine nucleotide exchange factor 16)
- CCDC61 (coiled-coil domain containing 61)
- TMEM100 (transmembrane protein 100)
- ADGRB1 (adhesion G protein-coupled receptor B1)
- SLC34A3 (solute carrier family 34 member 3)
- CBLL2 (Cbl proto-oncogene like 2)
- FKBP1A (FKBP prolyl isomerase 1A)
- MAP3K10 (mitogen-activated protein kinase kinase kinase 10)
- CCDC9 (coiled-coil domain containing 9)
- MMGT1 (membrane magnesium transporter 1)
- ENO3 (enolase 3)
- YES1 (YES proto-oncogene 1, Src family tyrosine kinase)
- UAP1L1 (UDP-N-acetylglucosamine pyrophosphorylase 1 like 1)
- KIF12 (kinesin family member 12)
- KIFC2 (kinesin family member C2)
- MNMIP1 (manchette microtubule inner protein 1)
- LMNTD2 (lamin tail domain containing 2)
- MEGF6 (multiple EGF like domains 6)
- HEMGN (hemogen)
- MMP23B (matrix metallopeptidase 23B)
- PRODH (proline dehydrogenase 1)
- LMTK3 (lemur tail kinase 3)
- IDUA (alpha-L-iduronidase)
- AIFM3 (AIF family member 3)
- HBD (hemoglobin subunit delta)
- MROH6 (maestro heat like repeat family member 6)
- SCRIB (scribble planar cell polarity protein)
- CD302 (CD302 molecule)
- EVPL (envoplakin)
- PDZD4 (PDZ domain containing 4)
- DAPK3 (death associated protein kinase 3)
- LRRC45 (leucine rich repeat containing 45)
- GPAT2 (glycerol-3-phosphate acyltransferase 2, mitochondrial)
- HDC (histidine decarboxylase)
- PI15 (peptidase inhibitor 15)
- AKAP17A (A-kinase anchoring protein 17A)
- PPP1R12C (protein phosphatase 1 regulatory subunit 12C)
- PTP4A1 (protein tyrosine phosphatase 4A1)
- AKAP17BP (A-kinase anchoring protein 17B, pseudogene)
- CA1 (carbonic anhydrase 1)
- ARL6IP1 (ARL6 interacting reticulophagy regulator 1)
- CROCC (ciliary rootlet coiled-coil, rootletin)
- MYH14 (myosin heavy chain 14)
- IL7R (interleukin 7 receptor)
- SAMD11 (sterile alpha motif domain containing 11)
